HSPA14 (Homo sapiens): relations recorded in curated interaction databases

HSPA14 interacts with ADAM19 (BioGRID) [PMID 33961781]; ASIC4 (IntAct/BioGRID) [PMID 28514442, 33961781]; ASXL1 (BioGRID) [PMID 36180891]; ASXL2 (BioGRID) [PMID 36180891]; ASXL3 (BioGRID) [PMID 36180891]; ATF6B (BioGRID) [PMID 35271311]; ATP5PB (BioGRID) [PMID 33961781]; BARD1 (BioGRID) [PMID 22990118]; BRCA1 (BioGRID) [PMID 22990118]; C22orf15 (BioGRID) [PMID 33961781]; CC2D1B (BioGRID) [PMID 33961781]; CCT8L2 (BioGRID) [PMID 33961781]; CFTR (IntAct) [PMID 35156780]; CYB5A (IntAct/BioGRID) [PMID 28514442, 33961781]; DEFA5 (IntAct/BioGRID) [PMID 28514442, 33961781]; DNAJB6 (BioGRID) [PMID 33961781]; DNAJC17 (BioGRID) [PMID 26344197]; DNAJC2 (IntAct/BioGRID/HPRD) [PMID 16002468, 26344197, 28514442, 33957083, 33961781, 35271311]; DNAJC3 (BioGRID) [PMID 26344197]; DNAJC5 (BioGRID) [PMID 35271311]; DRG1 (BioGRID) [PMID 33957083, 35271311]; DRG2 (BioGRID) [PMID 33957083]; E2F4 (BioGRID) [PMID 35253629]; EEF1AKMT3 (BioGRID) [PMID 33961781]; EFTUD2 (BioGRID) [PMID 28515276].
HSPA14 interacts with FAM107A (BioGRID) [PMID 28604741]; FAS (BioGRID) [PMID 34917906]; FBXO32 (BioGRID) [PMID 33462405]; FKBP8 (BioGRID) [PMID 33957083]; FOXL1 (IntAct/BioGRID) [PMID 25609649]; GCNT1 (IntAct) [PMID 23027862]; GDI1 (BioGRID) [PMID 35271311]; GMFG (IntAct/BioGRID) [PMID 28514442]; GPX7 (IntAct/BioGRID) [PMID 28514442]; HNRNPCL2 (BioGRID) [PMID 33961781]; HSCB (IntAct/BioGRID) [PMID 24606901, 28380382]; HYPK (BioGRID) [PMID 23272104]; JUN (IntAct) [PMID 25609649]; KAT6A (BioGRID) [PMID 36180891]; KDM4B (BioGRID) [PMID 33961781]; KIF2C (BioGRID) [PMID 26344197]; LGI1 (BioGRID) [PMID 33961781]; LINC02872 (BioGRID) [PMID 33961781]; LMBR1L (BioGRID) [PMID 31073040]; MAP3K7 (BioGRID) [PMID 33961781]; MAX (BIND) [PMID 12808131]; MILR1 (BioGRID) [PMID 33961781]; MSH2 (BioGRID) [PMID 35831314]; MTF1 (BioGRID) [PMID 28416769]; MYC (BIND) [PMID 12808131].
HSPA14 interacts with MZT2B (BioGRID) [PMID 35271311]; NFAM1 (IntAct/BioGRID) [PMID 26186194, 28514442, 33961781]; NUDT14 (BioGRID) [PMID 33961781]; OGT (BioGRID) [PMID 32994395]; PAF1 (BioGRID) [PMID 22939629]; PAXIP1 (BioGRID) [PMID 22990118]; PCLAF (BioGRID) [PMID 26344197]; PDIA3 (BioGRID) [PMID 33957083]; PLEKHA4 (BioGRID) [PMID 31091453]; POLR3H (BioGRID) [PMID 33961781]; PRKN (BioGRID) [PMID 35509820]; QKI (BioGRID) [PMID 33961781]; RAF1 (BioGRID) [PMID 36244648]; RECQL4 (BioGRID) [PMID 29229926]; RELL2 (IntAct/BioGRID) [PMID 28514442, 33961781]; RPS6KB2 (BioGRID) [PMID 25324306]; RWDD1 (BioGRID) [PMID 33957083]; S100A13 (BioGRID) [PMID 35271311]; SET (IntAct/BioGRID) [PMID 28514442]; SMAD4 (BioGRID) [PMID 31932471]; SNRNP27 (IntAct/BioGRID) [PMID 28514442]; STIM1 (BioGRID) [PMID 35271311]; STIP1 (BioGRID/HPRD) [PMID 10786835]; STK10 (BioGRID) [PMID 35831314]; SURF6 (BioGRID) [PMID 35271311].
HSPA14 interacts with TAB2 (BioGRID) [PMID 33961781]; TAF1 (BIND) [PMID 12808131]; TRIM28 (BioGRID) [PMID 29955894]; TRIM35 (IntAct/BioGRID) [PMID 28514442]; TRIM67 (BioGRID) [PMID 36215168]; UBXN6 (BioGRID) [PMID 33961781]; USP14 (BioGRID) [PMID 30425250]; USP32 (BioGRID) [PMID 33961781]; WIF1 (BioGRID) [PMID 33961781]; WRAP53 (BioGRID) [PMID 33961781]; XAGE1A (IntAct/BioGRID) [PMID 28514442]; XAGE1B (IntAct/BioGRID) [PMID 28514442]; ZRANB1 (BioGRID) [PMID 35944360].
HSPA14 is in a complex with DNAJC2 (IntAct) [PMID 14681455, 16002468, 30833456].